GO term: ether lipid biosynthetic process
Species: Homo sapiens
Database: Gene Ontology annotations
Description: The chemical reactions and pathways resulting in the formation of ether lipids, lipids that contain (normally) one lipid alcohol in ether linkage to one of the carbon atoms (normally C-1) of glycerol.
Identifier: GO:0008611
Synonyms: ether lipid anabolism; ether lipid biosynthesis; ether lipid formation; ether lipid synthesis
Parent terms: is a lipid biosynthetic process; is a ether lipid metabolic process; is a glycerol ether biosynthetic process
Child terms with annotated genes: platelet activating factor biosynthetic process (4)
Aspect: biological process
Evidence codes: IBA biological aspect of ancestor; IDA direct assay; IEA electronic annotation; IMP mutant phenotype; ISS sequence or structural similarity; TAS traceable author statement

Genes annotated directly (7):
- SELENOI (selenoprotein I): involved in, ISS (part of myelination); IEA
- DHRS7B (dehydrogenase/reductase 7B): involved in, TAS
- PEDS1 (plasmanylethanolamine desaturase 1): involved in, IDA PMID:31604315; IMP PMID:32209662; IBA; IEA
- FAR1 (fatty acyl-CoA reductase 1): involved in, IMP PMID:20071337; IDA PMID:24108123
- AGPS (alkylglycerone phosphate synthase): involved in, ISS; IEA
- PEX7 (peroxisomal biogenesis factor 7): involved in, IMP PMID:12522768; IMP PMID:9090383
- GNPAT (glyceronephosphate O-acyltransferase): involved in, IDA PMID:15687349; TAS; IEA; IBA

Further genes annotated to more specific terms (4):
- CHPT1 (choline phosphotransferase 1)
- LPCAT2 (lysophosphatidylcholine acyltransferase 2)
- PLA2G4A (phospholipase A2 group IVA)
- PLA2G4C (phospholipase A2 group IVC)
